GO term: dolichyl-phosphate-mannose-protein mannosyltransferase activity
Species: Candida albicans SC5314
Database: Gene Ontology annotations
Description: Catalysis of the reaction: dolichyl phosphate D-mannose + protein = dolichyl phosphate + O-D-mannosylprotein.
Identifier: GO:0004169
Synonyms: dolichyl-phosphate-mannose-protein O-mannosyltransferase activity; protein O-mannosyltransferase activity
Parent terms: is a mannosyltransferase activity; is a catalytic activity, acting on a protein
Aspect: molecular function
Evidence codes: IBA biological aspect of ancestor; ISS sequence or structural similarity

Genes annotated directly (8):
- ALG9 (dolichyl-P-Man:Man(6)GlcNAc(2)-PP-dolichol alpha-1,2-mannosyltransferase): enables, ISS PMID:11356840
- PMT1 (dolichyl-phosphate-mannose-protein mannosyltransferase): enables, ISS PMID:15659169; IBA
- CAALFM_C505040WA (putative glycosylphosphatidylinositol-alpha 1,2 mannosyltransferase): enables, ISS PMID:11356840
- PMT4 (dolichyl-phosphate-mannose-protein mannosyltransferase): enables, ISS PMID:15659169; IBA
- PMT5 (putative dolichyl-phosphate-mannose--protein mannosyltransferase): enables, ISS PMID:15659169; IBA
- ECM39 (dolichyl-P-Man:Man(7)GlcNAc(2)-PP-dolichol alpha-1,6-mannosyltransferase): enables, ISS PMID:11356840
- PMT6 (dolichyl-phosphate-mannose-protein mannosyltransferase): enables, ISS PMID:15659169; IBA
- PMT2 (dolichyl-phosphate-mannose-protein mannosyltransferase): enables, ISS PMID:15659169; IBA
